Organism: Homo sapiens
Source: ChEA3 tissue library, skin
Content: genes co-expressed with the factor in samples of this tissue

Co-expressed genes (300):
NFKBIA, IER2, CSRNP1, PPP1R15A, ATF3, SLC25A25, JUNB, EGR4, RHOB, DUSP1, FOSB, PIM3, HBEGF, GADD45B, IER5, ASTL, TNFAIP3, ITPKC, DUSP8, DNAJB1, KLHL21, ZFP36, HSPA1B, GARIN4, KLF6,
NRARP, BRD2, MIDN, ARC, OVOL1, CH507-9B2.1, ITPRIP, ZC3H12A, ETS2, MMP10, MAFG, DUSP2, FOXI1, HAS1, BTG2, PWWP3B, EPHA2, TBC1D10A, TRIB1, JUND, BMP2, CCDC9, MAFK, MYC, WNT3A,
SMAD7, VPS37B, IL23A, ARMC5, SLC14A1, MCL1, NR4A1, SPATA2L, ATF4, KDM5C, CH507-42P11.8, TIPARP, GRB7, RASD1, CEBPB, TNRC18P1, ZNF653, CSNK1D, SACK1G, CRB3, IL20, SOCS3, KCTD11, PER1, GNL1,
JOSD1, RP11-723O4.3, SOWAHC, HSPA1A, CITED2, ELL, FZR1, GTPBP1, ANKLE2, AC026954.6, SAPCD2P3, DEDD2, GADD45G, BRD1, KLF2, ID1, MEF2D, KCNK1, USP36, SAMD11P1, GLTPD2, AMDHD1, FBXW4P1, ERF, ABHD16B,
LEMD2, HUS1B, MBD1, TNFRSF12A, YRDC, ADAT3, AMOTL2, FBRS, BAIAP2, RNF19B, FOSL1, MAFA, BBC3, RP11-2C24.9, KLF16, SMURF1, SCX, PPP1R26P1, IL36R, ZNF598, H1-10, DPPA2P4, NR1D1, IER3, SMTN,
AMN, RP4-756H11.4, RPEP6, PLEKHM1, YBX1P4, DAPK3, AP5B1, TOLLIP, SDCBP2, LRRC8E, CDKN1A, ATG2A, CNOT12, KDM6B, CEP170B, HIP1R, RELA, AP5Z1, PTF1A, MARK2, SBF1, SESN2, NWD2, H1-0, ZFP36L1,
MAPRE3, STX11, IL17RC, ABHD17AP3, CEBPD, B4GALNT3, TICAM1, CBX4, PNP, DNAJB2, SLC10A6, ZSWIM4, BAG1, CYTH2, RP11-192H23.4, ATXN1L, FAM43A, BCAR3, CDC42EP4, MAP7D1, UPF1, CXCL8, DVL1, UBAP1, SMCR8,
CCDC85B, DENND1C, RELT, REXO1, ZNF316, HGS, TMEM102, MT-ND5, ZNF777, DLX2, RP11-253M7.3, PPP2R5B, MEPCE, XBP1, DGCR2, CHMP4BP1, CRYBG2, EDN2, PIM1, CCN1, HCG4, KHNYN, MED26, CEBPA, RAB35,
CYP2D8P, PDSS1P2, RNF40, HSF1, PHLDB3, DUS3L, MARK2P6, HES4, EPHB3, KCTD5, ACTR3BP4, HDAC5, WRNIP1, RP11-193I22.2, ZNF282, ZBTB22, QRFP, RP11-635N19.2, SDR9C7, GADD45A, ZXDA, TBX3, EFNA1, KRT17P1, PPP1R18,
KRT23, CDC42EP3P1, ITPR3, AOC2, ATXN7L3, CAV3, MROH1, CCDC85C, PLXNA2, MFSD2A, NFKB1, KDM4B, MIB2, U2AF1, MAPKAPK2, TPPP2, TMEM238L, NDEL1, MARK2P8, CDC42EP1, RP13-672B3.5, ZNF703, ARHGEF5, ZNF687, RP11-5A19.5,
ANAPC2, ZBTB12BP, SLC22A20P, GNA11, SCRIB, CLUH, TSC22D3, ARHGEF34P, RAB44, OGDH, CTD-2522E6.4, CSNK1E, CDKN1B, CLTB, RELB, FOXK2, HCG4P11, GPBAR1, WDTC1, PLK2, PROB1, MRTFA, CIC, CDC34, PLK3,
DRAP1, GNB2, DOHH, CBARP, PIP5K1A, RP11-392O18.2, RALGDS, KLF4, UBE2J2, AGAP3, TYRO3P, NRG1, WDR82, EFNB1, TACSTD2, DLST, SUN2, TSPYL2, MAPK7, PNPLA2, PLEKHF1, TRIM11, ACADVL, BSDC1, PINK1

Transcription factor: JUN (Jun proto-oncogene, AP-1 transcription factor subunit)
